Organism: Mus musculus
Source: Gene Ontology annotations
Aspect: molecular function
Evidence codes: IBA biological aspect of ancestor; IEA electronic annotation; ISO sequence orthology

Genes annotated directly (3):
- Pon3 (paraoxonase 3): enables, IEA; IBA; ISO
- Pon1 (paraoxonase 1): enables, IEA; IBA; ISO
- Pon2 (paraoxonase 2): enables, IEA; IBA; ISO

GO term: acyl-L-homoserine-lactone lactonohydrolase activity
Catalysis of the reaction: H2O + an N-acyl-L-homoserine lactone = H+ + an N-acyl-L-homoserine.
Identifier: GO:0102007
Parent terms: is a lactonohydrolase activity
